HOXD9 (homeobox D9)
Homo sapiens, ChEA3 tissue library, adipose

Content: genes co-expressed with the factor in samples of this tissue

Co-expressed genes (300):
PKN1 C1QTNF5 AC009336.19 FO538757.1 CDC37 CCHCR1 GHDC SART1 LCAT HDAC7 TMEM204 SLC16A5 MXRA8 RPL8 ACD NPDC1 RFNG PAXX CLRN3 FBXL6 HOXC4 INKA1 PRR14 FXYD5 CDK9
FRS3 PTMS NHLRC4 PLA2G4B HOXC6 CHMP1A ENG SCGB3A1 HAUS7 COL18A1 C16orf86 RING1 FLOT1 CPNE1 SEMA5B LL0XNC01-240C2.1 HOMER3 HDAC10 PCBP4 WASH3P KCTD15 DCAF15 WASHC1 CENPT LPCAT4
EMD DXO PRSS30P UBE2I S100A11 LGI4 ATP6V1B1 INPP5E ULK3 TMEM44 TCEA2 VPS28 COXFA4L2 NPEPL1 CRIP2 FKBP1A NAALADL1 TAX1BP3 RTL8A OSBPL5 SF3A2 RNPEP CDC42EP1 PDLIM1 MMEL1
IDUA EPOR SGSH IFFO1 SORBS3 FAM43A STARD3 TNFRSF14 RBM42 SLC75A1 CAPNS1 PDAP1 DUX4L50 TMEM86B CLDN5 QTRT1 NUCB1 CALHM2 SUMO3 LIMS2 TAGLN2 SSBP4 LEMD2 TNIP2 TGFB1I1
SIGIRR HNRNPA0 CD320 DOK4 FAM156B LZTS2 SYDE1 PPDPF BRI3 RBCK1 PLAC9 AKAP17A CPLX1 PML ARF5 EIF4H SPATA20 CHST14 GDPD3 HIP1R FAM50A CD248 SNRPA CCS RHOT2
TRIP6 AC138969.4 GSDMD UCKL1 MTMR9LP SPSB3 RAB11FIP3 ERF PHF1 PRXL2B RPLP1 TAF1C NLGN2 TMEM240 CHTF18 TRMT1 WNT6 IFITM2 H1-0 RNH1 NOXA1 NELFB REEP4 TBCD ARRDC1
HPS1 BCAM BTBD2 IKBKG INTS11 SH2B1 C1orf35 THY1 CDK10 ZNF358 AIP C11orf68 MTA1 RP11-196G11.1 RALY CDK11B ZDHHC8 CAPN1 GNL1 PRPF19 RASSF1 NAGLU RP11-274B21.3 C9orf40 ARHGDIA
CTA-963H5.5 RHEBL1 KIAA2013 TELO2 DDAH2 ARSA SPATC1L EN1 IRAK1 TUT1 DUS1L SRRT MED10 CD2BP2 ARHGAP33 CDPF1 DDX41 GDI1 TBCB PIDD1 ZFYVE19 HOXD10 RP11-864I4.1 TSPAN4 FAM50B
METTL27 CYB561 HOXB5 JDP2 MOB2 C20orf96 EGFL7 FAM167B TBKBP1 UBA7 SH3BGRL3 ATG4B PELP1 SMIM29 CSNK1E ADAM11 TMEM50A CMTM3 NAA10 PHETA2 C1QTNF12 PRKAR1B CHMP4B TREX2 ARFGAP1
PXN MED15 ZNF775 TEPSIN TRMT2A NSUN5P2 LRRC75B CFAP184 CYGB S100A16 MSC SF3B4 LDOC1 CALML6 PCED1A RNPS1 TMEM256-PLSCR3 TMEM54 DPP7 HOXD4 RHBDD2 VAMP5 MGAT1 RTL8C TLE5
TBX1 EXOC3L1 RRAS RNF187 PLVAP SDR39U1 SH3GLB2 CD99 SRC ATF4 RP11-281O15.7 CDR2L WDR45B COLGALT1 MAPK3 CBX2 VAT1 PTBP1 ATF6B KIFC2 ZMIZ2 RCN3 UBXN1 CLEC4GP1 TPD52L2
DENND6B SIRT6 B4GALT2 RP11-345J4.6 PARP10 ZNF865 ABCC3 CTD-2021A8.3 TMEM74B KAT2A MAFK TRMT61A SHKBP1 TMEM109 ZNF784 NAGPA ZNF598 CEMP1 PYCR2 CCNL2 RARG PFN1 MLLT1 UBA1 WRAP73
